Relations of Homo sapiens PPP6R2 in MSigDB transcription factor motif sets, through Pathway Commons

PPP6R2 has its expression controlled by GTF3A.